Compound: benzocaine
Species: Homo sapiens
Database: DSigDB
Evidence: PubChem bioassay activity

Targets (4):
- CYP1A2 (cytochrome P450 family 1 subfamily A member 2)
- PPARG (peroxisome proliferator activated receptor gamma)
- ABCB1 (ATP binding cassette subfamily B member 1)
- ESR1 (estrogen receptor 1): Potency 27.5357 uM; Ratio Potency (uM) 43.6412 uM
